Organism: Homo sapiens
Source: miEAA, miRTarBase mature

microRNAs (56):
hsa-miR-661, hsa-miR-6893-5p, hsa-miR-5189-5p, hsa-miR-181d-5p, hsa-miR-1305, hsa-miR-3910, hsa-miR-939-3p, hsa-miR-506-3p, hsa-miR-181a-5p, hsa-miR-4252, hsa-miR-410-3p, hsa-miR-4793-3p, hsa-miR-6512-3p, hsa-miR-5692b, hsa-miR-181c-5p, hsa-miR-6720-5p, hsa-miR-6860, hsa-miR-4696, hsa-miR-655-3p, hsa-miR-6894-5p, hsa-miR-5011-5p, hsa-miR-451b, hsa-miR-4768-3p, hsa-miR-7703, hsa-miR-374a-5p,
hsa-miR-6501-3p, hsa-miR-4316, hsa-miR-3714, hsa-miR-574-5p, hsa-miR-1277-5p, hsa-miR-374c-5p, hsa-miR-16-5p, hsa-miR-369-3p, hsa-miR-1294, hsa-miR-612, hsa-miR-181b-5p, hsa-miR-4432, hsa-miR-124-3p, hsa-miR-3187-5p, hsa-miR-374b-5p, hsa-miR-4433a-3p, hsa-miR-190a-3p, hsa-miR-1285-3p, hsa-miR-196a-3p, hsa-miR-508-5p, hsa-miR-6849-3p, hsa-miR-8066, hsa-miR-5694, hsa-miR-147a, hsa-miR-4722-5p,
hsa-miR-940, hsa-miR-6808-5p, hsa-miR-766-3p, hsa-miR-6818-5p, hsa-miR-5692c, hsa-miR-498-5p

microRNA set: DDX52
